# ZNF157 (zinc finger protein 157)

Organism: Homo sapiens
Source: ChEA3 tissue library, pancreas
Content: genes co-expressed with the factor in samples of this tissue

Co-expressed genes (300):
AC074019.2, RP11-390M11.1, RP11-124D2.7, FTLP10, RP11-339B9.1, OR7E47P, RP11-310N16.1, SLC19A4P, NOTO, XXBAC-BCX105G6.12, RP11-330C7.3, C1orf141, POTEM, RBMY2FP, RPL3P13, CRIPTO3, AC005176.2, RBMX2P3, AC105339.1, RP11-290O12.1, USP9YP3, CA6, TSGA13, CIBAR1P2, AL354828.1,
PNLIPP1, RPL21P50, AC019109.1, RP11-820K3.2, RP1-21O18.3, NR1I3, RP11-5O23.1, LINC03042, EIF3EP2, RP11-820K3.3, AC136612.1, RP11-567M21.3, GGTA2P, ATP1B4, RP11-465N4.2, RP11-570G20.1, TVP23BP1, FIMP1, VENTXP4, DYNLRB2, RP11-58E21.1, CTD-2182N23.1, PRR23C, CH17-60O17.11, IGHVII-44-2D,
RPL17P49, GPR12, HSPE1P10, ELOCP31, MTCO1P25, BGLAP, RPL13AP, CTD-2014N11.1, RP11-306I1.1, AP000797.2, RP11-401E9.3, RP5-1068B5.1, AC012454.4, RP11-360O19.5, UNGP1, RPLP1P13, RIIAD1, RP11-165H4.2, RP11-77H9.1, AC013267.1, RP11-234N17.1, USP29, RP4-612C19.1, NDUFS5P2, OR7E43P,
RP11-254G11.1, RP11-793K1.1, RPL13P6, SCGB1D2, KRTAP9-6, USP9YP4, OR51N1P, ETFBKMT, RP11-366I13.3, RPL17P40, AL360294.1, RPL29P28, RPS26P56, TOMM20L, RP11-648O15.1, RPL21P132, CKAP2P1, OR5BT1P, RP11-151H2.3, AC111200.2, RP11-1042B17.2, KB-1582A10.1, RP4-728D4.3, RP11-730A19.7, CHRNE,
YPEL5P2, AC110926.4, AC007389.2, RPL13P, MS4A13, RP11-439A17.5, VWC2, RPL12P26, RPL34P1, WFDC8, RP11-113K21.1, RPSAP27, VDAC1P4, RP4-575N6.2, RP11-466F5.6, IZUMO2, ATP4B, RP5-1136G2.1, RPEL1, TAT, RP11-429A20.2, ASB18, MED28P8, RPL11P5, COX4I1P1,
RP11-67P15.1, RP11-402L1.12, PKD2L2, DOCK8-AS1, BNIP3P37, MTND2P12, RP11-22C11.1, RP1-196A12.1, OR52N3P, AC025750.5, RP11-333A23.2, RPL5P15, RP11-97O12.3, RP11-119H12.1, MAGEB10, RP11-506B6.7, UBE2Q2P16, RP11-108B14.4, RPL5P8, RP11-718B12.5, RP11-214K3.25, DCAF4L2, GRPEL2P2, RP11-983G14.3, AP006285.1,
AP006285.2, RP11-277B15.1, RP11-295P9.2, AC009967.3, FAM167B, RP11-624L12.1, EIF4A1P3, RP11-809H16.3, TREH, AC068044.1, RP1-144C9.2, RP11-132G19.3, RPS15AP17, RPS15AP40, HSPE1P1, OR7E111P, DAND5, RP11-227H15.7, TMA16P2, RFESDP1, LEP, CCDC70, RPL27AP8, SCAND3P1, CATSPERH,
CIR1P3, SFTPD, CDIPTOSP, CTD-2028E8.1, RPS7P2, RP11-2G17.1, RP11-363H12.1, RP11-115M14.1, IHO1, NDST4, MTND5P23, OR7E37P, RPL17P45, HSPE1P2, PRR13P5, SAA3P, RP11-487I5.4, OR10AE3P, CBX3P8, IGBP1P1, RP11-687F6.4, RPL21P13, RP1-228H13.2, OR51A3P, SPATA45,
GTF3AP6, RP4-665N4.4, OR4A40P, FAM227B, RPL21P23, H3-5, RP11-69M1.4, RP4-612B18.1, RPL23AP16, SUGT1P3, OTUD6A, RP1-290I10.2, SLIRP-OT1, RP11-203F10.6, PPP1R2P10, AC096649.1, RP11-71C5.2, COX8C, OR4C1P, DUTP5, RPL12P6, RP11-609L23.2, RP11-700P18.2, WASHC2EP, CTC-539A10.7,
PGAM1P11, LDHBP1, RPS7P3, RPL12P32, CTD-2651B20.4, RP11-570L14.1, CYP3A43, RP11-401F2.2, RP11-160H12.3, RPL12P27, CTD-2086L14.1, RP11-195C7.2, RP11-1348G14.1, RP11-567O18.1, RP11-692M12.5, RP5-837I24.5, OR7E23P, RP11-591L14.1, HSPB2-C11orf52, RPL7P54, SENP8, NLRP12, RP11-112J1.1, FAUP1, FHP1,
RPL23AP17, C2orf69P1, RP11-270L13.1, RP11-325E5.4, RP11-158I9.1, RPS24P16, CTD-2410N18.1, RP11-624J6.2, RP11-234B24.5, GS1-388B5.4, OR4F13P, RPS2P1, AP000889.2, RP11-7F17.1, CTD-2290C23.2, RP1-303A1.1, RP11-129O7.2, RP11-327P2.7, RNASEK-C17orf49, RPL27AP, RP11-597K23.1, RP11-16E18.1, RP11-195C7.3, RP5-1050K3.3, RP11-389O22.5,
RPL21P116, RPL12P33, PCDHGB8P, FRMD8P1, RP11-87C12.2, RP11-463C8.5, MRPS21P1, HIGD1AP8, AC104634.3, LRRN4CL, ZNF669, RP11-680L20.1, HYPK, C10orf143, RP11-368N21.1, UBE2Q2P6, NELL1, RP11-578F21.3, U47924.6, RP11-266L9.1, RPL29P25, PDCD6IPP2, NMNAT1P1, PCDH11Y, NACAP7
